Organism: Homo sapiens
Source: Harmonizome dataset NURSA Protein-Protein Interactions
Set type: interacting protein
Association: protein-protein associations by co-occurrence of proteins in complexes recovered using IP-MS
Measurement: protein complex by immuno-precipitation followed by mass spectrometry

Genes (1):
NAP1L1

Gene set: NAP1L4
nucleosome assembly protein 1-like 4. This gene encodes a member of the nucleosome assembly protein (NAP) family which can interact with both core and linker histones. It can shuttle between the cytoplasm and nucleus, suggesting a role as a histone chaperone. This gene is one of several located near the imprinted gene domain of 11p15.5, an important tumor-suppressor gene region. Alterations in this region have been associated with the Beckwith-Wiedemann syndrome, Wilms tumor, rhabdomyosarcoma, adrenocortical carcinoma, and lung, ovarian, and breast cancer. [provided by RefSeq, Jul 2008] (NCBI Entrez Gene Database, 4676)
Link: http://www.ncbi.nlm.nih.gov/gene/4676
